# programmed necrotic cell death

Organism: Rattus norvegicus
Source: Gene Ontology annotations
Aspect: biological process
Evidence codes: IEA electronic annotation; ISO sequence orthology; ISS sequence or structural similarity

A necrotic cell death process that results from the activation of endogenous cellular processes, such as signaling involving death domain receptors or Toll-like receptors.

Genes annotated directly (4):
- Atg9a (autophagy related 9A): involved in, ISS; ISO
- Ninj1 (ninjurin 1): involved in, IEA; ISO
- Ripk3 (receptor-interacting serine-threonine kinase 3): involved in, ISO
- Ripk1 (receptor interacting serine/threonine kinase 1): involved in, IEA; ISO

Genes annotated directly: acts upstream of or within, ISO (6):
- Traf2 (Tnf receptor-associated factor 2)
- Casp1 (caspase 1)
- Nlrp1a (NLR family, pyrin domain containing 1A)
- Mapk8 (mitogen-activated protein kinase 8)
- Irf3 (interferon regulatory factor 3)
- Map3k5 (mitogen-activated protein kinase kinase kinase 5)

Further genes annotated to more specific terms (20):
- Tnf (tumor necrosis factor)
- Nlrp6 (NLR family, pyrin domain containing 6)
- Tp53 (tumor protein p53)
- Bax (BCL2 associated X, apoptosis regulator)
- Pygl (glycogen phosphorylase L)
- Fas (Fas cell surface death receptor)
- Cyld (CYLD lysine 63 deubiquitinase)
- Trpm7 (transient receptor potential cation channel, subfamily M, member 7)
- Alkbh7 (Alkbh7 RNA demethylase)
- Fadd (Fas associated via death domain)
- Mlkl (mixed lineage kinase domain like pseudokinase)
- Pgam5 (PGAM family member 5, mitochondrial serine/threonine protein phosphatase)
- Faslg (Fas ligand)
- Ipmk (inositol polyphosphate multikinase)
- Birc3 (baculoviral IAP repeat-containing 3)
- Zbp1 (Z-DNA binding protein 1)
- Tlr3 (toll-like receptor 3)
- Itpk1 (inositol-tetrakisphosphate 1-kinase)
- Ppif (peptidylprolyl isomerase F)
- Birc2 (baculoviral IAP repeat-containing 2)

Identifier: GO:0097300
Synonyms: programmed cell death by necrosis
Parent terms: is a programmed cell death
Child terms with annotated genes: necroptotic process (20); regulation of mitochondrial membrane permeability involved in programmed necrotic cell death (3)
